Phenotype: Cerebellar atrophy (part 1 of 2)
Species: Homo sapiens
Database: Human Phenotype Ontology gene annotations
Description: Cerebellar atrophy is defined as a cerebellum with initially normal structures, in a posterior fossa with normal size, which displays enlarged fissures (interfolial spaces) in comparison to the foliae secondary to loss of tissue. Cerebellar atrophy implies irreversible loss of tissue and result from an ongoing progressive disease until a final stage is reached or a single injury, e.g. an intoxication or infectious event.
Identifier: HP:0001272
Synonyms: Atrophic cerebellum; Degeneration of cerebellum
Parent terms: is a Abnormal cerebellum morphology
Child terms with annotated genes: Cerebellar vermis atrophy (66); Pontocerebellar atrophy (9); Spinocerebellar atrophy (3); Cerebellar cortical atrophy (9); Cerebellar Purkinje layer atrophy (2); Diffuse cerebellar atrophy (22)

Genes with this phenotype in their diseases (448):
- AARS2: leukoencephalopathy, progressive, with ovarian failure (OMIM:615889, 5/6)
- ABAT: Gamma-aminobutyric acid transaminase deficiency (ORPHA:2066, occasional)
- ABCB7: X-linked sideroblastic anemia and spinocerebellar ataxia (ORPHA:2802, occasional); X-linked sideroblastic anemia with ataxia (OMIM:301310, 2/2)
- ABCD1: CADDS (ORPHA:369942, occasional)
- ABHD12: PHARC syndrome (OMIM:612674, 7/17)
- ACBD6: neurodevelopmental disorder with progressive movement abnormalities (OMIM:620785, 1/45)
- ACO2: infantile cerebellar-retinal degeneration (OMIM:614559, 3/8)
- ACTL6B (actin like 6B): developmental and epileptic encephalopathy, 76 (OMIM:618468, 1/10)
- ACY1: aminoacylase 1 deficiency (OMIM:609924)
- ADPRS: neurodegeneration, childhood-onset, stress-induced, with variable ataxia and seizures (OMIM:618170, 4/9)
- ADSL: adenylosuccinate lyase deficiency (OMIM:103050)
- AFG3L2: Early-onset spastic ataxia-myoclonic epilepsy-neuropathy syndrome (ORPHA:313772, frequent); spinocerebellar ataxia type 28 (OMIM:610246, 1/1); spastic ataxia 5 (OMIM:614487, 1/1)
- AGTPBP1: neurodegeneration, childhood-onset, with cerebellar atrophy (OMIM:618276, 13/13)
- AIMP2: leukodystrophy, hypomyelinating, 17 (OMIM:618006)
- ALDH5A1: succinic semialdehyde dehydrogenase deficiency (OMIM:271980, 3/37)
- ALG1: ALG1-CDG (ORPHA:79327, occasional)
- ALG3: ALG3-congenital disorder of glycosylation (OMIM:601110)
- ALG9: ALG9-CDG (ORPHA:79328, occasional); ALG9-congenital disorder of glycosylation (OMIM:608776, 3/3)
- ANO10 (anoctamin 10): autosomal recessive spinocerebellar ataxia 10 (OMIM:613728, 7/7); Adult-onset autosomal recessive cerebellar ataxia (ORPHA:284289, frequent)
- AP3B2: developmental and epileptic encephalopathy, 48 (OMIM:617276, 2/12)
- AP4B1: Severe intellectual disability and progressive spastic paraplegia (ORPHA:280763, frequent)
- AP4E1: hereditary spastic paraplegia 51 (OMIM:613744, 1/2); Severe intellectual disability and progressive spastic paraplegia (ORPHA:280763, frequent)
- AP4M1: hereditary spastic paraplegia 50 (OMIM:612936); Severe intellectual disability and progressive spastic paraplegia (ORPHA:280763, frequent)
- AP4S1: Severe intellectual disability and progressive spastic paraplegia (ORPHA:280763, frequent)
- APTX: ataxia, early-onset, with oculomotor apraxia and hypoalbuminemia (OMIM:208920); coenzyme Q10 deficiency, primary, 1 (OMIM:607426, 1/1)
- ARCN1: short stature, rhizomelic, with microcephaly, micrognathia, and developmental delay (OMIM:617164, 1/4)
- ARG1: arginase deficiency (OMIM:207800, 1/1)
- ARMC9: Joubert syndrome 30 (OMIM:617622, 2/11)
- ARX: Early infantile developmental and epileptic encephalopathy (ORPHA:1934, occasional)
- ATAD3A: Ocular anomalies-axonal neuropathy-developmental delay syndrome (ORPHA:496790, occasional); Harel-Yoon syndrome (OMIM:617183, 3/8)
- ATCAY: Cayman type cerebellar ataxia (OMIM:601238, 5/5)
- ATP13A2: autosomal recessive spastic paraplegia type 78 (OMIM:617225, 4/5); Autosomal recessive spastic paraplegia type 78 (ORPHA:513436, very frequent)
- ATP1A2: developmental and epileptic encephalopathy 98 (OMIM:619605, 1/6); migraine, familial hemiplegic, 2 (OMIM:602481, 1/5); Familial or sporadic hemiplegic migraine (ORPHA:569, occasional)
- ATP1A3: developmental and epileptic encephalopathy 99 (OMIM:619606, 1/16); Rapid-onset dystonia-parkinsonism (ORPHA:71517, occasional)
- ATP2B3: X-linked progressive cerebellar ataxia (OMIM:302500, 2/2)
- ATP5F1A (ATP synthase F1 subunit alpha): Isolated ATP synthase deficiency (ORPHA:254913, occasional)
- ATP5F1D (ATP synthase F1 subunit delta): Isolated ATP synthase deficiency (ORPHA:254913, occasional)
- ATP5F1E: Isolated ATP synthase deficiency (ORPHA:254913, occasional)
- ATP5MK: Isolated ATP synthase deficiency (ORPHA:254913, occasional)
- ATP5PO: Isolated ATP synthase deficiency (ORPHA:254913, occasional)
- ATP6AP2: X-linked intellectual disability, Hedera type (ORPHA:93952, occasional); intellectual developmental disorder, X-linked, syndromic, Hedera type (OMIM:300423, 1/2)
- ATP6V0A1 (ATPase H+ transporting V0 subunit a1): neurodevelopmental disorder with epilepsy and brain atrophy (OMIM:619971, 1/2)
- ATP6V1A: developmental and epileptic encephalopathy 93 (OMIM:618012, 1/4)
- ATP8A2: cerebellar ataxia, impaired intellectual development, and dysequilibrium syndrome 4 (OMIM:615268, 4/4)
- ATPAF2: Isolated ATP synthase deficiency (ORPHA:254913, occasional)
- ATXN1: Spinocerebellar ataxia type 1 (ORPHA:98755, frequent)
- ATXN10: spinocerebellar ataxia type 10 (OMIM:603516, 1/2); Spinocerebellar ataxia type 10 (ORPHA:98761, frequent)
- ATXN2 (ataxin 2): spinocerebellar ataxia type 2 (OMIM:183090, 2/3)
- ATXN3: Machado-Joseph disease (OMIM:109150); Machado-Joseph disease type 1 (ORPHA:276238, frequent); Machado-Joseph disease type 3 (ORPHA:276244, frequent); 1 more
- ATXN7: Spinocerebellar ataxia type 7 (ORPHA:94147, frequent)
- ATXN8: Spinocerebellar ataxia type 8 (ORPHA:98760, frequent); spinocerebellar ataxia type 8 (OMIM:608768)
- ATXN8OS (ATXN8 opposite strand lncRNA): Spinocerebellar ataxia type 8 (ORPHA:98760, frequent); spinocerebellar ataxia type 8 (OMIM:608768)
- BCAP31: CADDS (ORPHA:369942, occasional); severe motor and intellectual disabilities-sensorineural deafness-dystonia syndrome (OMIM:300475, 1/3); Severe motor and intellectual disabilities-sensorineural deafness-dystonia syndrome (ORPHA:369939, occasional)
- BCAS3: Hengel-Maroofian-Schols syndrome (OMIM:619641, 7/13)
- BCORL1 (BCL6 corepressor like 1): Shukla-Vernon syndrome (OMIM:301029, 1/3)
- BCS1L: mitochondrial complex III deficiency nuclear type 1 (OMIM:124000, 1/2)
- BEAN1: Spinocerebellar ataxia type 31 (ORPHA:217012, very frequent); spinocerebellar ataxia type 31 (OMIM:117210)
- BOLA3 (bolA family member 3): Multiple mitochondrial dysfunctions syndrome type 2 (ORPHA:401874, occasional)
- BORCS8: neurodegeneration, infantile-onset, with optic atrophy and brain abnormalities (OMIM:620987, 5/5)
- BRAT1: neurodevelopmental disorder with cerebellar atrophy and with or without seizures (OMIM:618056, 1/1)
- C19orf12: neurodegeneration with brain iron accumulation 4 (OMIM:614298, occasional)
- CACNA1A: Familial or sporadic hemiplegic migraine (ORPHA:569, occasional); spinocerebellar ataxia type 6 (OMIM:183086, 1/1); migraine, familial hemiplegic, 1 (OMIM:141500)
- CACNA1E: Early infantile developmental and epileptic encephalopathy (ORPHA:1934, occasional)
- CACNA1G (calcium voltage-gated channel subunit alpha1 G): Spinocerebellar ataxia type 42 (ORPHA:458803, frequent); spinocerebellar ataxia type 42 (OMIM:616795)
- CAMK2B: intellectual developmental disorder, autosomal dominant 54 (OMIM:617799, 1/10)
- CAPN1: autosomal recessive spastic paraplegia type 76 (OMIM:616907, 1/1)
- CAPRIN1: neurodegeneration, childhood-onset, with cerebellar ataxia and cognitive decline (OMIM:620636, 2/2)
- CARS1: microcephaly, developmental delay, and brittle hair syndrome (OMIM:618891, 1/4)
- CARS2: combined oxidative phosphorylation defect type 27 (OMIM:616672, 1/1)
- CASK: Early infantile developmental and epileptic encephalopathy (ORPHA:1934, occasional)
- CCDC88A: PEHO-like syndrome (OMIM:617507, 3/3)
- CCT3: neurodevelopmental disorder with speech or visual impairment and brain hypomyelination (OMIM:621034, 1/3)
- CDC42: Takenouchi-Kosaki syndrome (OMIM:616737, 1/2); Takenouchi-Kosaki syndrome (ORPHA:487796, occasional)
- CDKL5: Early infantile developmental and epileptic encephalopathy (ORPHA:1934, occasional)
- CERS1: progressive myoclonic epilepsy type 8 (OMIM:616230, 4/4)
- CILK1: Cranioectodermal dysplasia 6 (OMIM:621337, 2/5)
- CIZ1: Adult-onset cervical dystonia, DYT23 type (ORPHA:420492, very rare)
- CKAP2L (cytoskeleton associated protein 2L): Filippi syndrome (OMIM:272440)
- CLCN7: hypopigmentation, organomegaly, and delayed myelination and development (OMIM:618541, 2/2)
- CLN5: neuronal ceroid lipofuscinosis 5 (OMIM:256731, 2/2)
- CLN8: Northern epilepsy (ORPHA:1947, very frequent); neuronal ceroid lipofuscinosis 8 (OMIM:600143); neuronal ceroid lipofuscinosis 8 northern epilepsy variant (OMIM:610003)
- CLPB: 3-methylglutaconic aciduria type 7a (OMIM:619835, 2/6); 3-methylglutaconic aciduria, type VIIB (OMIM:616271, 7/8); 3-methylglutaconic aciduria-neonatal cataract-neurologic involvement-congenital neutropenia syndrome (ORPHA:445038, frequent)
- CNTNAP1: lethal congenital contracture syndrome 7 (OMIM:616286); congenital hypomyelinating neuropathy 3 (OMIM:618186)
- COA7: spinocerebellar ataxia, autosomal recessive, with axonal neuropathy 3 (OMIM:618387)
- COG1: COG1-congenital disorder of glycosylation (OMIM:611209, 1/1)
- COG5: COG5-CDG (ORPHA:263487, occasional); COG5-congenital disorder of glycosylation (OMIM:613612, 2/7)
- COG6 (component of oligomeric golgi complex 6): COG6-congenital disorder of glycosylation (OMIM:614576, 1/9)
- COG7: COG7-CDG (ORPHA:79333, occasional); COG7-congenital disorder of glycosylation (OMIM:608779, 2/3)
- COG8: COG8-CDG (ORPHA:95428, occasional); COG8-congenital disorder of glycosylation (OMIM:611182, 1/1)
- COL18A1: Knobloch syndrome 1 (OMIM:267750, 1/1)
- COL4A1: brain small vessel disease 1 with or without ocular anomalies (OMIM:175780)
- COQ2: coenzyme Q10 deficiency, primary, 1 (OMIM:607426, 1/1)
- COQ4: neonatal encephalomyopathy-cardiomyopathy-respiratory distress syndrome (OMIM:616276, 4/11); Spastic Ataxia 10, Autosomal Recessive (OMIM:620666, 2/11)
- COQ5: coenzyme q10 deficiency, primary, 9 (OMIM:619028, 2/3)
- COQ8A: Autosomal recessive ataxia due to ubiquinone deficiency (ORPHA:139485, very frequent); autosomal recessive ataxia due to ubiquinone deficiency (OMIM:612016, 2/2)
- COQ9: encephalopathy-hypertrophic cardiomyopathy-renal tubular disease syndrome (OMIM:614654, 1/1)
- COX18: Charcot-Marie-tooth disease axonal type 2MM (OMIM:621488, 1/3)
- COX4I1: mitochondrial complex IV deficiency, nuclear type 16 (OMIM:619060, 2/2)
- CPLX1: Myoclonic epilepsy of infancy (ORPHA:86909, frequent)
- CRAT: neurodegeneration with brain iron accumulation 8 (OMIM:617917, 1/1)
- CRNKL1 (crooked neck pre-mRNA splicing factor 1): progressive microcephaly with simplified gyral pattern and cerebellar hypoplasia (OMIM:621436, 1/1)
- CRPPA: Congenital muscular dystrophy without intellectual disability (ORPHA:370980, frequent)
- CST3: autosomal dominant adult-onset leukodystrophy without amyloid angiopathy (OMIM:621214, 1/1)
- CTBP1: hypotonia, ataxia, developmental delay, and tooth enamel defect syndrome (OMIM:617915, 2/4)
- CTCF: CTCF-related neurodevelopmental disorder (OMIM:615502, 1/25)
- CTSD: neuronal ceroid lipofuscinosis 10 (OMIM:610127, 6/6)
- CTSF: neuronal ceroid lipofuscinosis 13 (OMIM:615362, 1/4)
- CUX2: developmental and epileptic encephalopathy, 67 (OMIM:618141, 1/9)
- CWF19L1 (CWF19 like cell cycle control factor 1): autosomal recessive spinocerebellar ataxia 17 (OMIM:616127, 1/1)
- CYB5A: Autosomal recessive methemoglobinemia (ORPHA:621, occasional)
- CYB5R3: Autosomal recessive methemoglobinemia (ORPHA:621, occasional)
- CYFIP2: developmental and epileptic encephalopathy, 65 (OMIM:618008)
- CYP27A1: cerebrotendinous xanthomatosis (OMIM:213700, 1/1); Cerebrotendinous xanthomatosis (ORPHA:909, occasional)
- DAB1: spinocerebellar ataxia type 37 (OMIM:615945)
- DARS2: Leukoencephalopathy with brain stem and spinal cord involvement-high lactate syndrome (ORPHA:137898, very rare)
- DEGS1: leukodystrophy, hypomyelinating, 18 (OMIM:618404)
- DHCR7: Smith-Lemli-Opitz syndrome (OMIM:270400, 2/55)
- DHX30: neurodevelopmental disorder with severe motor impairment and absent language (OMIM:617804, 3/12)
- DHX9: intellectual developmental disorder, autosomal dominant 75 (OMIM:620988, 3/3)
- DKC1: Cataracts, Hearing Impairment, Nephrotic Syndrome, and Enterocolitis 1 (OMIM:301108, 2/15)
- DMXL2: Early infantile developmental and epileptic encephalopathy (ORPHA:1934, occasional)
- DNAJC3: juvenile-onset diabetes mellitus-central and peripheral neurodegeneration syndrome (OMIM:616192, 2/2); Juvenile-onset diabetes mellitus-central and peripheral neurodegeneration syndrome (ORPHA:445062, frequent)
- DNM1L: encephalopathy, lethal, due to defective mitochondrial peroxisomal fission 1 (OMIM:614388, 1/1); DNM1L-related encephalopathy due to mitochondrial and peroxisomal fission defect (ORPHA:330050, occasional); Autosomal dominant optic atrophy, classic form (ORPHA:98673, very rare)
- DNMT1: Autosomal dominant cerebellar ataxia-deafness-narcolepsy syndrome (ORPHA:314404, occasional); autosomal dominant cerebellar ataxia, deafness and narcolepsy (OMIM:604121)
- DOHH (deoxyhypusine hydroxylase): neurodevelopmental disorder with microcephaly, cerebral atrophy, and visual impairment (OMIM:620066, 1/5)
- DOT1L: Nil-Deshwar neurodevelopmental syndrome (OMIM:621265, 1/8)
- DPM1: DPM1-CDG (ORPHA:79322, occasional)
- EBF3: hypotonia, ataxia, and delayed development syndrome (OMIM:617330, 1/8)
- EEF2: Spinocerebellar ataxia type 26 (ORPHA:101112, frequent); spinocerebellar ataxia type 26 (OMIM:609306)
- EEFSEC: neurodevelopmental disorder with progressive spasticity and brain abnormalities (OMIM:621102, 2/2)
- ELOVL4: spinocerebellar ataxia type 34 (OMIM:133190, 6/9)
- ELOVL5: Spinocerebellar ataxia type 38 (ORPHA:423296, frequent)
- EMC1: cerebellar atrophy, visual impairment, and psychomotor retardation; (OMIM:616875, 6/6)
- EPRS1: leukodystrophy, hypomyelinating, 15 (OMIM:617951, 2/4)
- ERCC3: xeroderma pigmentosum group B (OMIM:610651)
- ERCC6 (ERCC excision repair 6, chromatin remodeling factor): cerebrooculofacioskeletal syndrome 1 (OMIM:214150, 1/3)
- ERCC8: Cockayne syndrome type 1 (OMIM:216400, 7/10)
- EXOSC2: retinitis pigmentosa-hearing loss-premature aging-short stature-facial dysmorphism syndrome (OMIM:617763, 2/3)
- EXOSC3: pontocerebellar hypoplasia type 1B (OMIM:614678)
- EXOSC5: cerebellar ataxia, brain abnormalities, and cardiac conduction defects (OMIM:619576, 3/3)
- EXOSC9: pontocerebellar hypoplasia, type 1D (OMIM:618065, 1/3)
- FA2H: Autosomal recessive spastic paraplegia type 35 (ORPHA:171629, frequent); Fatty acid hydroxylase-associated neurodegeneration (ORPHA:329308, frequent); hereditary spastic paraplegia 35 (OMIM:612319)
- FAR1: Fatty acyl-CoA reductase 1 deficiency (ORPHA:438178, occasional)
- FARS2: combined oxidative phosphorylation defect type 14 (OMIM:614946, 1/1)
- FAT2: spinocerebellar ataxia 45 (OMIM:617769, 1/1)
- FBXL4 (F-box and leucine rich repeat protein 4): mitochondrial DNA depletion syndrome 13 (OMIM:615471, 9/49)
- FCSK: congenital disorder of glycosylation with defective fucosylation 2 (OMIM:618324, 1/2)
- FDXR (ferredoxin reductase): Optic atrophy-ataxia-peripheral neuropathy-global developmental delay syndrome (ORPHA:543470, occasional); multiple mitochondrial dysfunctions syndrome 9B (OMIM:620887, 4/10)
- FGF12: developmental and epileptic encephalopathy, 47 (OMIM:617166, 2/2)
- FGF14: spinocerebellar ataxia 27B (OMIM:620174, 67/91); Spinocerebellar ataxia type 27A (ORPHA:98764, occasional); spinocerebellar ataxia 27A (OMIM:193003, 2/9)
- FKRP: muscular dystrophy-dystroglycanopathy type B5 (OMIM:606612); Congenital muscular dystrophy without intellectual disability (ORPHA:370980, frequent)
- FKTN: Congenital muscular dystrophy without intellectual disability (ORPHA:370980, frequent)
- FMR1: fragile X-associated tremor/ataxia syndrome (OMIM:300623)
- FOXRED1 (FAD dependent oxidoreductase domain containing 1): mitochondrial complex I deficiency, nuclear type 19 (OMIM:618241, 1/1)
- FRRS1L: developmental and epileptic encephalopathy, 37 (OMIM:616981)
- FTH1: neurodegeneration with brain iron accumulation 9 (OMIM:620669, 3/5)
- FXN: Friedreich ataxia (ORPHA:95, occasional)
- GAD1: developmental and epileptic encephalopathy 89 (OMIM:619124, 2/9)
- GBA2: Autosomal recessive spastic paraplegia type 46 (ORPHA:320391, frequent); hereditary spastic paraplegia 46 (OMIM:614409, 2/2)
- GDAP2: spinocerebellar ataxia, autosomal recessive 27 (OMIM:618369, 2/2)
- GEMIN5: neurodevelopmental disorder with cerebellar atrophy and motor dysfunction (OMIM:619333, 30/30)
- GFAP: Alexander disease type I (ORPHA:363717, frequent)
- GFM2: combined oxidative phosphorylation deficiency 39 (OMIM:618397, 2/2)
- GJB1: Charcot-Marie-Tooth disease X-linked dominant 1 (OMIM:302800, occasional)
- GLS: global developmental delay, progressive ataxia, and elevated glutamine (OMIM:618412, 1/3)
- GNAO1: Early infantile developmental and epileptic encephalopathy (ORPHA:1934, occasional); neurodevelopmental disorder with involuntary movements (OMIM:617493, 1/4)
- GNS: mucopolysaccharidosis type 3D (OMIM:252940, 1/3)
- GPAA1: Neurodevelopmental delay-seizures-ophthalmic anomalies-osteopenia-cerebellar atrophy syndrome (ORPHA:529665, frequent); glycosylphosphatidylinositol biosynthesis defect 15 (OMIM:617810, 9/9)
- GRIA2: neurodevelopmental disorder with language impairment and behavioral abnormalities (OMIM:618917, 6/23)
- GRID2: autosomal recessive spinocerebellar ataxia 18 (OMIM:616204, 3/3)
- GRIK2: neurodevelopmental disorder with impaired language and ataxia and with or without seizures (OMIM:619580, 1/11)
- GRIN1: Early infantile developmental and epileptic encephalopathy (ORPHA:1934, occasional); neurodevelopmental disorder with or without hyperkinetic movements and seizures, autosomal dominant (OMIM:614254, 1/4)
- GRM1: spinocerebellar ataxia 44 (OMIM:617691, 3/3); autosomal recessive spinocerebellar ataxia 13 (OMIM:614831, 8/8)
- GRM7: Early infantile developmental and epileptic encephalopathy (ORPHA:1934, occasional); neurodevelopmental disorder with seizures, hypotonia, and brain imaging abnormalities (OMIM:618922, 4/10)
- GRN: neuronal ceroid lipofuscinosis 11 (OMIM:614706, 1/2)
- GTF3C3: neurodevelopmental disorder with dysmorphic facies, brain anomalies, and seizures (OMIM:621201, 8/8)
- GTPBP1: neurodevelopmental disorder with characteristic facial and ectodermal features and tetraparesis 1 (OMIM:620888, 3/3)
- GTPBP2: Jaberi-Elahi syndrome (OMIM:617988, 11/11)
- HDAC4: neurodevelopmental disorder with central hypotonia and dysmorphic facies (OMIM:619797, 1/6)
- HEPACAM: megalencephalic leukoencephalopathy with subcortical cysts 2A (OMIM:613925)
- HERC1: macrocephaly, dysmorphic facies, and psychomotor retardation (OMIM:617011, occasional)
- HEXB: Sandhoff disease, juvenile form (ORPHA:309162, frequent)
- HK1: neurodevelopmental disorder with visual defects and brain anomalies (OMIM:618547, 1/7)
- HMBS (hydroxymethylbilane synthase): LEUKOENCEPHALOPATHY, PORPHYRIA-RELATED (OMIM:620711, 3/3)
- HSD17B4: d-bifunctional protein deficiency (OMIM:261515, 8/49); Perrault syndrome 1 (OMIM:233400, 1/2)
- HTT: Lopes-Maciel-Rodan syndrome (OMIM:617435); Huntington disease (OMIM:143100); Juvenile Huntington disease (ORPHA:248111, occasional)
- IARS2 (isoleucyl-tRNA synthetase 2, mitochondrial): Leigh syndrome (ORPHA:506, very rare)
- IBA57: Autosomal recessive spastic paraplegia type 74 (ORPHA:468661, very rare)
- IFIH1: Aicardi-Goutieres syndrome 7 (OMIM:615846, 2/5)
- IFRD1: Spinocerebellar ataxia type 18 (ORPHA:98771, occasional)
- INTS11: neurodevelopmental disorder with motor and language delay, ocular defects, and brain abnormalities (OMIM:620428, 4/4)
- IRF2BPL (interferon regulatory factor 2 binding protein like): neurodevelopmental disorder with regression, abnormal movements, loss of speech, and seizures (OMIM:618088, 2/7)
- ITPR1: Spinocerebellar ataxia type 29 (ORPHA:208513, frequent); aniridia-cerebellar ataxia-intellectual disability syndrome (OMIM:206700, 12/12); Spinocerebellar ataxia type 15/16 (ORPHA:98769, frequent); 2 more
- KAT5 (lysine acetyltransferase 5): neurodevelopmental disorder with dysmorphic facies, sleep disturbance, and brain abnormalities (OMIM:619103, 2/3)
- KATNB1: lissencephaly 6 with microcephaly (OMIM:616212, 2/4); Lissencephaly syndrome, Norman-Roberts type (ORPHA:89844, occasional)
- KCNA1: Early infantile developmental and epileptic encephalopathy (ORPHA:1934, occasional); Episodic ataxia type 1 (ORPHA:37612, occasional)
- KCNC1: progressive myoclonic epilepsy type 7 (OMIM:616187, occasional)
- KCNC3 (potassium voltage-gated channel subfamily C member 3): Spinocerebellar ataxia type 13 (ORPHA:98768, frequent); spinocerebellar ataxia type 13 (OMIM:605259, 4/4)
- KCND3: Spinocerebellar ataxia type 19/22 (ORPHA:98772, frequent); spinocerebellar ataxia type 19/22 (OMIM:607346, 10/10)
- KCNJ10 (potassium inwardly rectifying channel subfamily J member 10): EAST syndrome (ORPHA:199343, occasional); EAST syndrome (OMIM:612780, 2/5)
- KCNMA1: Liang-Wang syndrome (OMIM:618729, 3/9); cerebellar atrophy, developmental delay, and seizures (OMIM:617643, 2/2)
- KCTD7: progressive myoclonic epilepsy type 3 (OMIM:611726, 2/2); Progressive myoclonic epilepsy type 3 (ORPHA:263516, occasional)
- KDM6B: neurodevelopmental disorder with coarse facies and mild distal skeletal abnormalities (OMIM:618505, 1/1)
- KIF1A: hereditary spastic paraplegia 30B (OMIM:620607, 1/4); spastic paraplegia 30A, autosomal dominant (OMIM:610357); intellectual disability, autosomal dominant 9 (OMIM:614255, 9/14)
- KIF1C: Autosomal spastic paraplegia type 58 (ORPHA:397946, very rare); spastic ataxia 2 (OMIM:611302, 1/7)
- KY: Kyphoscoliosis-lateral tongue atrophy-hereditary spastic paraplegia syndrome (ORPHA:496689)
- L2HGDH: L-2-hydroxyglutaric aciduria (OMIM:236792)
- LAGE3: Galloway-Mowat syndrome 2, X-linked (OMIM:301006, 2/3)
- LETM1: neurodegeneration, childhood-onset, with multisystem involvement due to mitochondrial dysfunction (OMIM:620089, 1/6)
- LGI1: Early infantile developmental and epileptic encephalopathy (ORPHA:1934, occasional)
- LIG3: mitochondrial DNA depletion syndrome 20 (mngie type) (OMIM:619780, 4/7)
- LIPT1: lipoyl transferase 1 deficiency (OMIM:616299, 1/1)
- LNPK: neurodevelopmental disorder with epilepsy and hypoplasia of the corpus callosum (OMIM:618090, 1/3)
- LYST: Chédiak-Higashi syndrome (ORPHA:167, occasional)
- MAG: hereditary spastic paraplegia 75 (OMIM:616680)
- MAN2B1: Alpha-mannosidosis, infantile form (ORPHA:309282, occasional); Alpha-mannosidosis, adult form (ORPHA:309288, occasional); alpha-mannosidosis (OMIM:248500, 8/13)
- MARS2: spastic ataxia 3 (OMIM:611390, 40/54); combined oxidative phosphorylation defect type 25 (OMIM:616430, 2/2)
- MCOLN1: mucolipidosis type IV (OMIM:252650)
- MDH2 (malate dehydrogenase 2): developmental and epileptic encephalopathy, 51 (OMIM:617339, 1/3)
- MECR: MEPAN syndrome (ORPHA:508093, occasional)
- MED11: neurodegeneration with developmental delay, early respiratory failure, myoclonic seizures, and brain abnormalities (OMIM:620327, 3/7)
- MED27: neurodevelopmental disorder with spasticity, cataracts, and cerebellar hypoplasia (OMIM:619286, 12/14)
- MFF: MFF-related encephalopathy due to mitochondrial and peroxisomal fission defect (ORPHA:485421, frequent); encephalopathy due to defective mitochondrial and peroxisomal fission 2 (OMIM:617086, 2/3)
- MFSD8 (major facilitator superfamily domain containing 8): neuronal ceroid lipofuscinosis 7 (OMIM:610951)
- MGME1: mitochondrial DNA depletion syndrome 11 (OMIM:615084, 5/5); Progressive external ophthalmoplegia-myopathy-emaciation syndrome (ORPHA:352447, very rare)
- MICOS13 (mitochondrial contact site and cristae organizing system subunit 13): combined oxidative phosphorylation deficiency 37 (OMIM:618329, 4/4)
- MMADHC: Homocystinuria-megaloblastic anemia cblD type (OMIM:620952, 1/1)
